# double-stranded DNA binding

Organism: Drosophila melanogaster
Source: Gene Ontology annotations
Aspect: molecular function
Further genes annotated only to more specific terms: 563
Evidence codes: IBA biological aspect of ancestor; IDA direct assay; IEA electronic annotation; ISS sequence or structural similarity; NAS non-traceable author statement

Binding to double-stranded DNA.

Genes annotated directly (8):
- Fkbp39 (FK506-binding protein 39kD): enables, IDA PMID:29337690
- Jasper (JIL-1 anchoring and stabilizing protein): enables, IDA PMID:40089621
- mle (maleless): enables, ISS
- mtDNA-helicase (mitochondrial DNA helicase): enables, IDA PMID:25023283
- PCID2 (PCI domain-containing protein 2): enables, IEA; IBA
- rad50 (rad50): enables, ISS PMID:15135728
- spn-A (spindle A): enables, IEA; IBA
- Tdg (Thymine DNA glycosylase): enables, IDA PMID:12711670

Genes annotated directly: enables, IBA (28):
- His1:CG33822 (histone H1)
- His1:CG33807 (histone H1)
- SMC3 (Structural maintenance of chromosomes 3)
- spn-D (spindle D)
- kin17 (kin17)
- His1:CG33813 (histone H1)
- His1:CG33801 (histone H1)
- His1:CG33828 (histone H1)
- His1:CG33819 (histone H1)
- His1:CG33816 (histone H1)
- Camta (Calmodulin-binding transcription activator)
- His1:CG33855 (histone H1)
- His1:CG33864 (histone H1)
- His1:CG33849 (histone H1)
- His1:CG33804 (histone H1)
- His1:CG33852 (histone H1)
- gkt (glaikit)
- His1:CG33831 (histone H1)
- His1:CG33846 (histone H1)
- His1:CG33837 (histone H1)
- His1:CG33843 (histone H1)
- His1:CG33861 (histone H1)
- His1:CG33834 (histone H1)
- His1:CG31617 (histone H1)
- His1:CG33858 (histone H1)
- His1:CG33825 (histone H1)
- His1:CG33810 (histone H1)
- His1:CG33840 (histone H1)

Genes annotated directly: contributes to, IBA (4):
- Irbp (Inverted repeat-binding protein)
- Msh6 (Msh6)
- Ku80 (Ku80)
- spel1 (spellchecker1)

Genes annotated directly: enables, IEA (11):
cocoon, CG2129, CG11247, Mcm10, CG6654, TBPH, CG18476, CG10669, Clamp, CG10959, CG11456

Complexes and other annotated entities (3):
- DNA polymerase delta complex: enables, NAS PMID:31100062
- DNA polymerase epsilon complex: enables, NAS PMID:31933406
- General transcription factor TFIIE complex: enables, IDA PMID:9012800

Identifier: GO:0003690
Synonyms: dsDNA binding
Parent terms: is a DNA binding
Child terms with annotated genes: double-stranded telomeric DNA binding (1); mismatched DNA binding (5); DNA-DNA tethering activity (4); sequence-specific double-stranded DNA binding (569)
